hsa-miR-4651
Homo sapiens, Harmonizome dataset TargetScan Predicted Conserved microRNA Targets

Link: http://www.targetscan.org/cgi-bin/targetscan/vert_70/targetscan.cgi?mirg=hsa-miR-4651
Set type: microRNA
Association: target gene-microRNA associations predicted using conserved miRNA seed sequences
Measurement: association by computational motif search

Genes (272):
EEF1A1, SEMA4G, WFIKKN2, VAT1, PALLD, ATP1B2, DNAJC8, TMEM61, ZCCHC17, NRIP2, HDGF, LRP4, NR4A1, PHB1, SLC41A1, TPM3, QTMAN, MEOX1, RTN4R, GIT1, MAP1A, KCND1, SSH2, SCN2B, SRCIN1,
RNF121, TTBK1, MAZ, IGFBP5, VAMP5, NF2, CHRM1, MLEC, YBX2, EIF5A, MDGA1, ADCYAP1R1, FZD4, HIVEP2, FCMR, ENG, TNFAIP1, FBXO46, YTHDF2, WNT4, HUWE1, LMOD1, CDC42BPG, FOXO4, PPP1R9B,
SNX29, AP2A1, BHLHE41, DNAJB5, SHB, PORCN, UBE2Z, IGLON5, DDA1, RNASEH2C, SIX3, C1QL4, NHEJ1, OSBPL9, MTSS2, DIPK2B, EPHA8, SPTBN4, FXYD7, UBE2Q1, F5, P2RX6, POU4F1, NUMBL, AP1B1,
PCDHGC5, PCDHGC4, PCDHGA5, PCDHGA4, PCDHGC3, PCDHGA7, PCDHGA8, PCDHGA2, PCDHGA6, PCDHGA3, PCDHGA1, PCDHGA10, PCDHGB4, PCDHGB5, PCDHGB3, PCDHGB2, PCDHGA12, PCDHGA11, PCDHGB1, PBX2, PCDHGB7, PCDHGA9, PCDHGB6, KCNC4, KCTD12,
FCHSD1, NPTXR, ADISSP, KIF21B, ERF, TMBIM6, EFNB1, SNX19, BAIAP2, RFX1, PCBP2, EFNB3, ZMYND11, PTGIR, PLXNB2, ELAVL3, CYGB, SLC1A7, ATXN7L3, AQP6, PDE1B, SLC7A8, MMP24, ADGRL1, ZNF362,
CBX5, ZBTB7A, RASL10B, TXLNA, NEXMIF, CRX, PAX8, SHANK3, FAM107A, CDKN2B, FAM219A, ASIC1, STUM, FNDC10, FZD8, RAI1, SPTB, LMX1B, COTL1, STN1, DCAF7, FSCN3, PRKCG, EXTL3, FHIP2B,
TSPAN9, MAPK8IP3, CD40LG, WDTC1, CLIP3, STAT3, SAP30BP, BRSK1, SRF, PLD3, PEDS1, CHD3, PPP6R1, ACVR2B, PPFIA4, BLCAP, POM121C, SRCAP, POM121, NUPR1, PADI2, BRD4, NCDN, LDB1, KCNH1,
OLFML2A, LPCAT3, GANAB, KCNE5, MYLK2, SCRT1, C1orf21, WDR82, PKM, GIGYF1, DMPK, NRXN2, NPAS4, DHCR24, ZKSCAN8, MDK, PIP4K2C, THRAP3, TMEM178B, HCFC1, NKX3-2, ARMH3, PRCD, LRTOMT, FYCO1,
THTPA, KCNQ4, CADM3, YPEL4, PABPC1L2B, PABPC1L2A, INTS3, CDC42EP1, CPSF7, SLC68A1, UBE2W, NACC1, DLX6, CABP1, ECE1, ZNF385A, CISD3, PSMD9, ISYNA1, SMG5, FOXP4, CPLX2, APLNR, AK1, PURB,
MNT, RAPGEFL1, TNFAIP8L2-SCNM1, ZFHX2, SCNM1, ANKRD52, MEF2D, NCAN, CNIH2, SOX12, DAGLA, AAK1, CNNM1, ANKRD13B, PPP1R16B, SMARCD1, BACE1, TRAPPC14, STX1B, FMNL3, SPRY4, KCNAB2, CAMK2N2, HRH3, POU2F1,
KMT2D, CDK5R2, EPOP, MAP2K7, CNTN2, B3GNT7, MARK2, CDK5R1, BAHCC1, PAGR1, ZNRF1, TRMT61A, GATAD2B, ANTXR1, OPA3, NXF1, PTPRT, CNP, AMOTL1, ZNF592, DLG3, UBN2
